Tetrahydrobiopterin (BH4) synthesis, recycling, salvage and regulation
Rattus norvegicus, Reactome, Enrichment Map gene sets

Identifier: R-RNO-1474151.1
Note: members projected from human orthologs

Genes (9):
Akt1 Calm3 Gch1 Gchfr Hsp90aa1 Nos3 Prkg2 Pts Spr
